# TIM23 mitochondrial import inner membrane translocase complex

Organism: Gallus gallus
Source: Gene Ontology annotations
Aspect: cellular component
Evidence codes: IBA biological aspect of ancestor; IEA electronic annotation

The protein transport machinery of the mitochondrial inner membrane that typically transports proteins that possess a matrix-targeting N-terminal presequence. The TIM23 complex contains three essential Tim proteins: Tim17 and Tim23 are thought to build a preprotein translocation channel while Tim44 interacts transiently with the matrix heat-shock protein Hsp70 to form an ATP-driven import motor.

Genes annotated directly (6):
- A0A8V0YYD2: part of, IEA
- ROMO1 (reactive oxygen species modulator 1): part of, IBA
- TIMM17B (translocase of inner mitochondrial membrane 17B): part of, IBA; IEA
- TIMM21 (translocase of inner mitochondrial membrane 21): part of, IEA; IBA
- TIMM23 (translocase of inner mitochondrial membrane 23): part of, IEA; IBA
- TIMM44 (translocase of inner mitochondrial membrane 44): part of, IEA

Further genes annotated to more specific terms (2):
- DNAJC15 (DnaJ heat shock protein family (Hsp40) member C15)
- GRPEL2 (GrpE like 2, mitochondrial)

Identifier: GO:0005744
Synonyms: mitochondrial inner membrane pre-sequence translocase complex; mitochondrial inner membrane presequence translocase complex; Tim23 complex
Parent terms: is a inner mitochondrial membrane protein complex
Child terms with annotated genes: PAM complex, Tim23 associated import motor (3)
